Organism: Homo sapiens
Source: ChEA3 tissue library, skin
Content: genes co-expressed with the factor in samples of this tissue

Co-expressed genes (300):
C2orf92, RP11-286N22.8, A1BG, USHBP1, TAF8, FRRS1L, HAMP, ZBTB8B, HCAR1, MPLKIP, ZNF556, CA5A, TRIM73, ZNF774, C5AR2, SPIB, ZNF713, RP11-111M22.2, ZNF382, PDE4C, KLB, RP11-229P13.2, ZNF554, SCIMP, NIBAN3,
SAG, PLEKHD1, CFAP97D1, TSLIG3C, YWHAQP5, LRRC74B, ZNF674, ZNF766, ZNF383, ACBD7, FCAR, ADGRD2, MOBP, CTD-2521M24.4, RP11-307A17.2, RP11-586D19.1, BCL2L15, SCAND2P, NCMAP, CCDC62, CTCFL, TCF23, PTGES3L, SLC36A2, TMEM266,
ZNF785, HYPK, LINC02210, ZNF169, ASB18, AC110926.4, NPFFR1, SLC13A5, MRPS17P1, CEACAM22P, WDR31, AC016712.1, TMEM78, RP11-169L17.3, MYT1L, BCAS4, CCNB3P1, AC156455.2, MBD5, SPIRE2, TMEM130, TLCD2, MEFV, CFAP92, GALR1,
FER1L5, ZNF793, OPRD1, BEND2, MOGAT3, MORN3, AP4S1, ABHD1, OR7D2, LRTOMT, SLC28A2, IZUMO1, ZIM3, FAM227A, SULT1C2, CDKL5, TPTE2P2, P2RX5-TAX1BP3, ZNF665, TMEM191C, CCDC198, PPP5D1P, SLC14A2, GRM6, POU5F1B,
PSPN, ZNF557, CRX, DUSP28, ZNF891, PTCHD1, CYP1A2, HINFP, KIR3DX1, EYS, PRR27, GOLGA6L22, SCN3B, ATP1A4, LINC03042, RP11-583F2.1, ZDHHC24, AP006285.1, AP006285.2, SLC35E3, VSIG1, RP11-124D2.7, CHST6, LRRC57, AC073065.3,
STMND1, C2orf81, ZNF99, WHAMMP3, SVOP, ZNF844, CABP4, SIGLEC8, METTL2B, SSTR2, GP2, RP5-1000K24.2, CTD-2026D20.3, OLA1P3, IZUMO2, TERB1, DRAXIN, CYP3A43, CTRC, F2RL3, SIGLEC10, RHEX, CCL16, PDZD7, KCNA7,
FFAR4, ARL11, IAPP, COX6B2, RP11-58E21.1, CRYBB2P1, SLC27A5, TMEM213, SLC11A1, PDCD6IPP2, RP11-153I24.5, KCNK3, BCL2L14, ABRAXAS1, HMGB1P39, RP11-74M13.4, KCNG4, SYT5, NLRP12, PAAF1, PDE6A, RNFT2, CFAP74, RP11-15G8.1, CDH7,
CATSPERG, TOGARAM2, FFAR2, KCTD19, GSG1, LA16C-431H6.6, GTF2IP7, SLC26A8, PLA2G2C, SLC52A1, UPB1, TMEM192, IYD, ZKSCAN3, RASGRP3, FBXO24, FUT1, GLIPR1L2, ZBTB8A, GVQW1, MAP3K15, ZNF835, CDC20B, DGKB, DACT3,
NMUR1, TVP23A, CNKSR3, RP11-153M7.3, AC073264.6, NKAP, YWHAZP4, TAS2R4, GYG2P1, TLL2, RP11-566K19.12, NUGGC, CTB-134H23.3, MYH7B, NMNAT1, TMEM67, GPR83, KIF6, GPR37L1, RP11-1016B18.1, ABCB9, MTND6P6, CMB9-22P13.1, CCDC27, CLN3,
TMEM236, ABCC6, TYW5, GTF2IRD2, RPLP0P2, AC063976.7, CTC-543D15.1, OR7E156P, ZNF506, CROCCP3, ZNF843, RP4-701O16.5, DNAJB7, NOS2P3, RPS6P20, AC092881.1, CHRNA7, MCF2L2, DFFB, XKR9, RP11-763B22.11, CATIP, EFCAB11, PROSER3, SPACA6,
KLF2P4, KB-1980E6.2, SPMIP5, MTCO1P25, AARD, ST8SIA5, NUDCD2, RP11-44F14.1, RPAIN, SLC29A4, MSANTD1, RBM22P2, CYP17A1, CACNG8, ATP6V0D2, AGBL4, SMIM31, EFCAB5, WDR97, SIGLEC11, LILRA2, ZNF660, LLPH, BEND7P1, RPS26P11,
ZNF20, RHBG, SLA2, LPO, ARHGAP28, ZCCHC8, PDE6B, MEIOC, HAP1, ARL16, LY9, LRRD1, WNT9B, IL12RB1, STRC, ZBTB25, SULT2A1, SERPINA10, KLHL33, C12orf76, RRN3P1, EFCAB3, KLRK1, FAM221A, FCRL2

Transcription factor: ZNF419 (zinc finger protein 419)
